PXK (Homo sapiens): relations recorded in MSigDB transcription factor motif sets

PXK has its expression controlled by FOXF2; FOXO4; LEF1; TP53.